Organism: Homo sapiens
Source: ChEA3 tissue library, upper GI
Content: genes co-expressed with the factor in samples of this tissue

Co-expressed genes (300):
NRBF2P4, TRAV39, RBM17P3, CYP51A1P3, RPL34P1, SLC6A2, RPL12P23, NT5M, FRG1GP, NOP56P1, CLVS1, RPL12P16, MAP2K4P1, CNTNAP1, MYADML, OXLD1, RPS20P22, BRI3BPP1, ZBTB46, GS1-124K5.2, HEATR6, LRGUK, PRELID1P1, APOC1P1, ACRV1,
IFIT5, AC254788.1, RPL12P6, FITM2, PMPCB, ADGRF5P1, ZBTB38, CLEC2D, FMNL2, PRSS36, METTL1, ELMO1, SARDH, VKORC1, C22orf42, SEMA3A, SLC35A5, CICP22, LYRM9, RP13-228J13.5, RPS7P14, RFX4, RP11-162A12.3, NEDD1, TIMM8B,
DUT, CH17-260O16.1, C6orf136, PSMB5, CDH12P4, TFAM, ZNF540, MYH10, RP11-730A19.5, GPATCH1, RHOXF2B, DONSON, TEX13C, CDA, MGARP, SLC26A7, CDH12P1, CDH12P3, RP11-974F13, ENTPD2, RP11-974F13.1, ASNSD1, ARGFXP1, NBPF25P, ANAPC15,
NCKAP5, POT1, SIRAL1, FBLN1, GPI, RPSA2, MEIS2, ZC3HAV1L, ZNF566, POLR2C, RP11-193E15.4, CSMD1, USP9YP4, AC019097.7, SVEP1, NBPF2P, RP11-124G5.1, GLB1L, C19orf47, ZNF587P1, TRIM9, SMPD4P1, ARL14EP, BBS7, CDKL1,
GIN1, RP11-894J14.5, ANAPC13, RPL7AP6, LSM7, PRH1, NMUR1, ZNF510, ANKDD1A, SLC25A27, ZNF606, TMEM156, RPL21P28, CCDC43, LDHAL6CP, MRGPRX2, SLC6A9, MRGPRX1, MEMO1P3, SUMO1P1, BP-21201H5.1, SGO1P2, FLJ42102, AURKC, SLITRK6,
RP11-71H17.1, TAOK3, RP11-240B13.2, SCAND1, RP11-255M6.1, WDTC1, ACADM, AC073072.1, SSH2, PAQR9, DHX35, MORN1, CCDC138, SEPTIN14P19, PAEP, CXorf65, TMEM43, HNRNPA1P72, RP11-509M23.1, PIP5K1P1, KRT18P36, SUMO2P16, OR5BE1P, RP1-206D15.5, RAC3,
RPA3, TBL1XR1, SLC22A7, RPS7P13, ZNF331, THBS2, ZSCAN26, ZNF660, RPL32P3, PDCL3P6, CLEC3A, MATN2, MTAP, ELOB, TMEM234, HSPB2, CTA-963H5.5, RPL5P27, ACAN, LYRM7, DSE, MESP1, NDUFB6, RPL5P10, LGI3,
SRSF12, DCAF13, ENSAP2, TNFRSF13B, NYAP1, PRPS2, TNNT2, USP31, CDC45, RP11-10G12.1, CSDC2, MMP2, SPDYE10, C1QTNF4, SIRT3, PPP3CA, BRCC3, RFX1, ZNF611, FANCA, RP11-302F12.1, MPDU1, ELAVL2, AP000568.2, TSPAN5,
NCAPGP1, RP11-475E11.9, PRRC1, RP11-74E24.2, RP11-435F17.1, HAS2, NLGN4X, WDR27, PPARD, ABCA3, E2F1, MYOZ2, ZNF90P3, POLK, TXLNG, RP11-1074O12.1, RP11-94D20.1, LANCL1, ZNF329, AC156455.2, RP11-75L1.2, ZNF385C, DXO, PARL, DCN,
FRS2, CDH24, ZNF263, BORCS5, HMSD, CTC-308K20.4, EDF1, RP11-115N12.1, MRPL13, DPF2, RP11-1396O13.1, RNLS, RP11-359H18.2, LANCL3, VRK3, RP11-713C19.2, METTL3, RP4-566D2.1, CXCR5, HCRT, TMUB1, RP11-451M19.2, PPIL1, SYP, USP9YP13,
RPL5P31, AC013470.6, NR1I3, TBX4, PTGER1, OLFML1, PPP1R17, ANKRD36B, CENPS-CORT, ARSI, UPF3A, RP4-700A9.1, RP11-1021N1.1, PTH2R, TXNP3, AC004453.8, RIMBP2, SEPHS2, MYH1, TCL1A, ZFP91-CNTF, RP11-190G13.4, ACOX2, DTX1, SLC51B,
CASS4, CDH9, SWSAP1, ZKSCAN7, RP11-640N20.6, TDRD12, RPL7P37, STAR, AP000619.5, GAPDHP74, DYNLT2B, MATCAP1, RP11-44N17.2, POMC, RECK, PRIMA1, PIP5KL1, MCM3AP, BZW2, CXCL12, SAMD5, CBLN3, RP4-633I8.3, PALM2AKAP2, TMEM216

Transcription factor: ZSCAN4 (zinc finger and SCAN domain containing 4)
